regulation of cell cycle G1/S phase transition
Rattus norvegicus, Gene Ontology annotations

Any signaling pathway that modulates the activity of a cell cycle cyclin-dependent protein kinase to modulate the switch from G1 phase to S phase of the cell cycle.

Identifier: GO:1902806
Parent terms: is a regulation of cell cycle phase transition
Regulates: regulates cell cycle G1/S phase transition
Child terms with annotated genes: negative regulation of cell cycle G1/S phase transition (79); positive regulation of cell cycle G1/S phase transition (69); regulation of G1/S transition of mitotic cell cycle (153)
Aspect: biological process
Evidence codes: IEA electronic annotation; IMP mutant phenotype; ISO sequence orthology; ISS sequence or structural similarity

Genes annotated directly (9):
- Rassf1 (Ras association domain family member 1): acts upstream of negative effect, ISO
- Atp2b4 (ATPase plasma membrane Ca2+ transporting 4): involved in, IEA; ISO
- Cirbp (cold inducible RNA binding protein): acts upstream of or within, ISO
- Cdkn1a (cyclin-dependent kinase inhibitor 1A): involved in, ISO
- Cdkn1b (cyclin-dependent kinase inhibitor 1B): involved in, ISO
- Plpp2 (phospholipid phosphatase 2): involved in, IMP PMID:16467304
- Mlf1 (myeloid leukemia factor 1): acts upstream of negative effect, ISO
- Trim39 (tripartite motif-containing 39): involved in, ISS; ISO
- Mn1 (MN1 proto-oncogene, transcriptional regulator): involved in, IEA; ISO

Further genes annotated to more specific terms (170):
Acvr1, Adam17, Adamts1, Aif1, Ak1, Akt1, Ambra1, Ankrd17, Anp32b, Anxa1, Apbb1, Apc, Apex1, Appl1, Appl2, Bcl2, Bid, Brd7, Btn2a2, Cacnb4, Ccl2, Ccnd1, Ccnd2, Ccnd3, Ccne1,
Ccne2, Ccnh, Cdc73, Cdk2ap2, Cdk7, Cdkn2a, Cdkn2b, Cdkn2c, Cdkn2d, Cpap, Cpsf3, Crebbp, Crlf3, Csf1r, Ctdsp1, Ctdsp2, Ctdspl, Cul4a, Cul4b, Cyp1a1, Dact1, Dcun1d3, Ddr2, Ddx3x, Dgkz,
Dlg1, E2f1, E2f7, Ecd, Egfr, Eif4g1, Ezh2, Fam107a, Fbxo31, Fbxo7, Fgf10, Fhl1, Gigyf2, Gjc2, Gli1, Gpnmb, Gpr15lg, Hacd1, Haspin, Id2, Inhba, Ino80, Jade1, Kank2, Kcna5,
Kif14, Klf11, Klf4, Kmt2e, Larp7, Lsm10, Lsm11, Mblac1, Mdm2, Men1, Mepce, Mir10a, Mir137, Mir15b, Mir16-2, Mir193a, Mir208a, Mir214, Mir221, Mir222, Mir26a1, Mir26b, Mir295-1, Mir295-2, Mir29a,
Mir29b-3, Mir29b1, Mir29b2, Mir30c1, Mir30c2, Mir451a, Mir503, Mir503-2, Mir873, Mnat1, Mtbp, Muc1, Myo16, Paf1, Pagr1, Pdpn, Pim1, Pkd1, Pkp3, Plcb1, Plcg2, Plk3, Plk5, Plrg1, Ppp2ca,
Ppp2r3b, Prkdc, Prmt2, Psme1, Psme2, Pten, Ptpn6, Rb1, Rbl1, Rbl2, Rdx, Rfwd3, Rgcc, Rgccl1, Rpa2, Rpl17, Rps27l, Rptor, Rrm1, Rrm2, Sack1d, Sass6, Sde2, Senp2, Slfn9,
Sox2, Stil, Stox1, Stxbp4, Susd2, Tbx1, Tbx2, Tcf3, Tert, Tfdp1, Tjp3, Tm4sf5, Tp53, Tp63, Trex1, Triap1, Ube2e2, Wac, Zc3h12d, Zfp655
